Organism: Homo sapiens
Source: MSigDB 2026.2.Hs, KEGG MEDICUS pathways

Members (7):
EDN1, EDN2, EDN3, EDNRA, EDNRB, GNA11, GNAQ

Gene list: KEGG_MEDICUS_REFERENCE_EDN_EDNR_SIGNALING_PATHWAY
Pathway Definition from KEGG: EDN1/2/3 -> EDNRA/B -> GNAQ,GNA11. EDN-EDNR signaling pathway. Pathway ID: N01792. Pathway type: Reference. Pathway class: nt06325 Hormone/cytokine signaling.
Exact source: N01792
